PMC11565774-media-1.xlsx-ST19-Olink_CHIP-protein_MR-Unnamed_1_NR3C2
Homo sapiens, Harmonizome dataset Rummagene Transcription Factor Associations 2026

Study: PMC11565774
Set type: transcription factor
Association: gene-transcription factor associations from automated text-mining of biomedical literature
Measurement: association by text-mining

Genes (239):
ACAA1, ACYP1, ADAM9, AK1, AKAP12, AKT2, ALDH1A1, ANGPT2, ANXA2, ANXA3, APP, ARHGEF1, AXL, BACC1, BCAT2, BCR, BDNF, BMP6, BRK1, C1QA, C9orf40, CA1, CA3, CASP3, CCL13,
CCL17, CCL22, CCL24, CCL5, CCN4, CD160, CD1C, CD207, CD209, CD36, CD84, CD86, CEACAM8, CES2, CETN3, CFP, CHAD, CHRDL1, CLEC4C, CLEC4M, CMC1, COL4A1, COL5A1, CPE, CPXM1,
CRISP3, CTRC, CXCL1, CXCL11, CXCL5, CXCL6, CXCL9, CYB5R2, DAB2, DAG1, DDAH1, DKK1, DNAJB2, DNAJC6, DNM1, DNM3, DOK1, DSC2, EBAG9, EDA2R, EDAR, EGFL7, ELOA, ENO2, ENPP6,
EPHA1, EPPK1, ESYT2, EVI5, F11R, FAM3D, FCGR3B, FGD3, FHIT, FKBP1B, FLRT2, FLT3, FLT3LG, FLT4, FYB1, GADD45GIP1, GAL, GALNT3, GCNT1, GHRL, GIP, GMFG, GP1BA, GP5, GP6,
GRN, GRSF1, GSR, HBEGF, HCLS1, HEXIM1, HMBS, ICAM5, IGF1R, IL10, IL12B, IL15, IL18BP, IL4R, ITGA5, JPT2, KIR2DL2, KIR2DL3, KIR3DL1, KIT, KLK13, KLK4, KLRB1, LAG3, LAMP3,
LAT2, LCN2, LDLRAP1, LGALS8, LIFR, LYN, MAMDC2, MANF, MANSC1, MAP2K6, MAX, MGLL, MITD1, MMP1, MMP10, MMP8, MRC1, MRPL46, MTDH, MTHFD2, MTSS2, MUC2, NCR1, NFU1, NIT1,
OPLAH, OTUD7B, OXCT1, PAGR1, PAPPA, PAXX, PCARE, PCBD1, PDGFA, PDGFRB, PER3, PFKFB2, PGLYRP1, PHLDB1, PKLR, PLCB2, PLXNA4, PLXNB3, PMVK, PPP1R2, PPP2R5A, PRG2, PRG3, PROK1, PRSS27,
PTPN1, PTPRB, QPCT, RAB10, RAB11FIP3, RETN, RILPL2, RNASE3, RNASE6, ROBO1, RSPO1, S100A12, S100A13, SCP2, SCPEP1, SCRN1, SDC4, SDK2, SEPTIN8, SERPINA6, SERPINB8, SERPING1, SERPINH1, SH3GLB2, SIGLEC6,
SLITRK2, SMS, SMTN, SNRPB2, SNX9, SORBS1, SPARC, SPINK2, SPINT2, SPP1, SRC, SRPK2, STXBP1, SUOX, TCL1A, TIMD4, TIMP1, TJAP1, TMED4, TMED8, TMEM106A, TNFRSF4, TNFRSF8, TNFRSF9, TNFSF10,
TNFSF13B, TNFSF14, TPK1, TPSAB1, TTF2, TYMP, UBE2L6, UNG, VASN, VSIG4, WASHC3, WFIKKN1, ZBTB16, ZNF174
